hsa-miR-193a-5p
Homo sapiens, Harmonizome dataset TargetScan Predicted Conserved microRNA Targets

Link: http://www.targetscan.org/cgi-bin/targetscan/vert_70/targetscan.cgi?mirg=hsa-miR-193a-5p
Set type: microRNA
Association: target gene-microRNA associations predicted using conserved miRNA seed sequences
Measurement: association by computational motif search

Genes (138):
- GBA2 (glucosylceramidase beta 2)
- NLN (neurolysin)
- USO1 (USO1 vesicle transport factor)
- CLCA2 (chloride channel accessory 2)
- SLC30A5 (solute carrier family 30 member 5)
- GANAB (glucosidase II alpha subunit)
- FADS1 (fatty acid desaturase 1)
- IPPK (inositol-pentakisphosphate 2-kinase)
- GABBR2 (gamma-aminobutyric acid type B receptor subunit 2)
- SRSF10 (serine and arginine rich splicing factor 10)
- ACVR1 (activin A receptor type 1)
- SLC4A10 (solute carrier family 4 member 10)
- ARAP3 (ArfGAP with RhoGAP domain, ankyrin repeat and PH domain 3)
- ITSN1 (intersectin 1)
- TRPC5 (transient receptor potential cation channel subfamily C member 5)
- ZNF827 (zinc finger protein 827)
- C15orf32 (chromosome 15 putative open reading frame 32)
- LTB4R (leukotriene B4 receptor)
- CEP57 (centrosomal protein 57)
- XK (X-linked Kx blood group antigen, Kell and VPS13A binding protein)
- POLDIP2 (DNA polymerase delta interacting protein 2)
- HSPB6 (heat shock protein family B (small) member 6)
- CUL3 (cullin 3)
- ZNF385C (zinc finger protein 385C)
- RHEX (regulator of hemoglobinization and erythroid cell expansion)
- ANGEL1 (angel homolog 1)
- TPBGL (trophoblast glycoprotein like)
- TSC22D2 (TSC22 domain family member 2)
- CD247 (CD247 molecule)
- IPO8 (importin 8)
- MLLT10 (MLLT10 histone lysine methyltransferase DOT1L cofactor)
- ASIC2 (acid sensing ion channel subunit 2)
- TMPO (thymopoietin)
- DDA1 (DET1 and DDB1 associated 1)
- EBF3 (EBF transcription factor 3)
- PCDH10 (protocadherin 10)
- COL1A1 (collagen type I alpha 1 chain)
- ANKS1A (ankyrin repeat and sterile alpha motif domain containing 1A)
- OLIG3 (oligodendrocyte transcription factor 3)
- TNFRSF19 (TNF receptor superfamily member 19)
- ASPRV1 (aspartic peptidase retroviral like 1)
- OLA1 (Obg like ATPase 1)
- MMP16 (matrix metallopeptidase 16)
- DELE1 (DAP3 binding cell death enhancer 1)
- UBE2D2 (ubiquitin conjugating enzyme E2 D2)
- NR1D2 (nuclear receptor subfamily 1 group D member 2)
- FRMPD4 (FERM and PDZ domain containing 4)
- SFTA3 (surfactant associated 3)
- NUP210 (nucleoporin 210)
- MTRNR2L10 (MT-RNR2 like 10 (pseudogene))
- SMAD9 (SMAD family member 9)
- BTG1 (BTG anti-proliferation factor 1)
- LMX1A (LIM homeobox transcription factor 1 alpha)
- EEF1A1 (eukaryotic translation elongation factor 1 alpha 1)
- RAP2A (RAP2A, member of RAS oncogene family)
- BLTP2 (bridge-like lipid transfer protein family member 2)
- VCL (vinculin)
- RDH11 (retinol dehydrogenase 11)
- MTRNR2L1 (MT-RNR2 like 1 (pseudogene))
- MBD6 (methyl-CpG binding domain protein 6)
- GPX8 (glutathione peroxidase 8 (putative))
- LHX1 (LIM homeobox 1)
- CDK14 (cyclin dependent kinase 14)
- PLEKHH1 (pleckstrin homology, MyTH4 and FERM domain containing H1)
- DOLPP1 (dolichyldiphosphatase 1)
- AFF3 (ALF transcription elongation factor 3)
- SIGMAR1 (sigma receptor chaperone 1)
- ZBTB18 (zinc finger and BTB domain containing 18)
- SRSF6 (serine and arginine rich splicing factor 6)
- CYGB (cytoglobin)
- DACT3 (dishevelled binding antagonist of beta catenin 3)
- WIZ (WIZ zinc finger)
- SYT11 (synaptotagmin 11)
- CDC42SE2 (CDC42 small effector 2)
- CUL4A (cullin 4A)
- PRTG (protogenin)
- PIP4K2B (phosphatidylinositol-5-phosphate 4-kinase type 2 beta)
- KMT2D (lysine methyltransferase 2D)
- BMPR1B (bone morphogenetic protein receptor type 1B)
- AJUBA (ajuba LIM protein)
- NOVA1 (NOVA alternative splicing regulator 1)
- CCDC159 (coiled-coil domain containing 159)
- CHST14 (carbohydrate sulfotransferase 14)
- BEAN1 (brain expressed associated with NEDD4 1)
- GRHL2 (grainyhead like transcription factor 2)
- MYO1D (myosin ID)
- SRF (serum response factor)
- TRAF3 (TNF receptor associated factor 3)
- SDHAF1 (succinate dehydrogenase complex assembly factor 1)
- SLC38A3 (solute carrier family 38 member 3)
- BMF (Bcl2 modifying factor)
- MEAF6 (MYST/Esa1 associated factor 6)
- FAM180B (family with sequence similarity 180 member B)
- SP5 (Sp5 transcription factor)
- KCNH1 (potassium voltage-gated channel subfamily H member 1)
- GATAD2B (GATA zinc finger domain containing 2B)
- PRPS1 (phosphoribosyl pyrophosphate synthetase 1)
- FGF14 (fibroblast growth factor 14)
- SMARCD1 (SWI/SNF related BAF chromatin remodeling complex subunit D1)
- PSMF1 (proteasome inhibitor subunit 1)
- LAMP5 (lysosome associated membrane protein 5)
- PCDH19 (protocadherin 19)
- NR5A1 (nuclear receptor subfamily 5 group A member 1)
- GDE1 (glycerophosphodiester phosphodiesterase 1)
- CNTN2 (contactin 2)
- SPEG (striated muscle enriched protein kinase)
- PBX1 (PBX homeobox 1)
- BCL11B (BCL11 transcription factor B)
- PPP5C (protein phosphatase 5 catalytic subunit)
- SEC61A1 (SEC61 translocon subunit alpha 1)
- NUAK1 (NUAK family kinase 1)
- TCF15 (transcription factor 15)
- MASP1 (MBL associated serine protease 1)
- HDX (highly divergent homeobox)
- STAMBP (STAM binding protein)
- MATCAP1 (microtubule associated tyrosine carboxypeptidase 1)
- SENP1 (SUMO specific peptidase 1)
- DDTL (D-dopachrome tautomerase like)
- RUNX1T1 (RUNX1 partner transcriptional co-repressor 1)
- MYO5A (myosin VA)
- TAOK1 (TAO kinase 1)
- CISD3 (CDGSH iron sulfur domain 3)
- SHISA6 (shisa family member 6)
- METTL8 (methyltransferase 8, tRNA N3-cytidine)
- NPTXR (neuronal pentraxin receptor)
- ZNF70 (zinc finger protein 70)
- SLC7A1 (solute carrier family 7 member 1)
- MTUS2 (microtubule associated scaffold protein 2)
- FIGNL2 (fidgetin like 2)
- TMTC3 (transmembrane O-mannosyltransferase targeting cadherins 3)
- CDC14B (cell division cycle 14B)
- GRIK3 (glutamate ionotropic receptor kainate type subunit 3)
- ARK2N (arkadia (RNF111) N-terminal like PKA signaling regulator 2N)
- TADA2B (transcriptional adaptor 2B)
- IFFO2 (intermediate filament family orphan 2)
- FAM107A (family with sequence similarity 107 member A)
- RUBCN (rubicon autophagy regulator)
- SLC22A3 (solute carrier family 22 member 3)
